Organism: Homo sapiens
Source: Alliance of Genome Resources disease annotations
Evidence codes: IAGP association of genotype and phenotype

Associated genes (1):
- RPS7 (ribosomal protein S7): implicated, IAGP

Disease: Diamond-Blackfan anemia 8
A Diamond-Blackfan anemia that has material basis in heterozygous mutation in the RPS7 gene on chromosome 2p25.3.
Identifier: DOID:0111881
Synonyms: DBA8; RPS7-RELATED CONDITION; RPS7-related Diamond-Blackfan anemia
Parent terms: is a autosomal dominant disease; is a Diamond-Blackfan anemia
